Organism: Homo sapiens
Source: Harmonizome dataset GO Biological Process Annotations 2025
Set type: biological process
Association: gene-biological process associations from curated gene annotations
Measurement: association by literature curation

Genes (12):
CR1, C5AR1, C3AR1, FPR3, FPR1, GPR32, GPR33, GPLD1, ITGAM, C5AR2, CMKLR1, FPR2

Set: complement receptor mediated signaling pathway
A series of molecular signals generated as a consequence of a component of the complement pathway binding to a complement receptor. Such components include both whole complement proteins and fragments of complement proteins generated through the activity of the complement pathway. (Gene Ontology, GO_0002430)
Link: http://amigo.geneontology.org/amigo/term/GO:0002430
